# Antigens

Organism: Homo sapiens
Source: Enrichr library PhenGenI Association 2021
Set type: genes mapped to variants associated with a trait
Resource: https://www.ncbi.nlm.nih.gov/gap/phegeni

Genes (11):
LINC00930 TSN MIR1302-4 C15orf32 BTNL2 CREB1 HISLA KCNK10 CNTNAP5 ARMC9 HLA-DRA
